Organism: Danio rerio
Source: Alliance of Genome Resources disease annotations
Evidence codes: IEA electronic annotation

Associated genes (1):
- prodh2 (proline dehydrogenase 2): implicated via orthology, IEA based on PRODH2 (Hsa)

Disease: hydroxyprolinemia
An amino acid metabolic disorder that is characterized by elevated hydroxyproline levels, caused by a deficiency of the hydroxyproline oxidase enzyme resulting in deficient degradation of hydroxyproline, and that has material basis in homozygous or compound heterozygous mutation in the proline dehydrogenase-2 (PRODH2) gene on chromosome 19q13.
Identifier: DOID:0051100
Synonyms: 4-Hydroxy-L-Proline Oxidase Deficiency
Parent terms: is a autosomal recessive disease; is a amino acid metabolic disorder
